# negative regulation of sodium-dependent phosphate transport

Organism: Gallus gallus
Source: Gene Ontology annotations
Aspect: biological process
Evidence codes: IEA electronic annotation

Any process that stops, prevents, or reduces the frequency, rate or extent of sodium-dependent phosphate transport.

Genes annotated directly (1):
- SFRP4 (secreted frizzled related protein 4): involved in, IEA

Identifier: GO:2000119
Parent terms: is a negative regulation of transport; is a regulation of sodium-dependent phosphate transport
Regulates: negatively regulates sodium-dependent phosphate transport
